# SODIUM NITRITE

Organism: Homo sapiens
Source: DSigDB
Evidence: text mining of abstracts

Genes named with it (6):
- ALB (albumin): PMID 20478349, 24323051, 21946108, 23197883, 21130833
- HBB (hemoglobin subunit beta): PMID 24059179, 21842742, 21282501, 20026426, 21476281, 21647486
- HBG2 (hemoglobin subunit gamma 2): PMID 24059179, 24266433, 20841412, 24265283, 21282501, 23903463
- LDHA (lactate dehydrogenase A): PMID 25049524, 22530108, 21745415, 23457128, 20637840
- SLC7A1 (solute carrier family 7 member 1): PMID 20478349, 22717636, 23387079, 22262021, 21130833, 23457128
- XDH (xanthine dehydrogenase): PMID 20651825, 21530643, 24658348, 21436585, 20543077, 21177703
